Organism: Caenorhabditis elegans
Source: Gene Ontology annotations
Aspect: biological process
Further genes annotated only to more specific terms: 1437
Evidence codes: IEA electronic annotation; IMP mutant phenotype

Genes annotated directly (1):
- kpc-1 (Furin-like protease kpc-1): involved in, IMP (has input dma-1) PMID:26974341

Genes annotated directly: involved in, IEA (4):
dis-3, exos-4.1, pcf-11, ttb-1

GO term: gene expression
The process in which a gene's sequence is converted into a mature gene product (protein or RNA). This includes the production of an RNA transcript and its processing, as well as translation and maturation for protein-coding genes.
Identifier: GO:0010467
Parent terms: is a macromolecule biosynthetic process
Child terms with annotated genes: RNA-templated transcription (3); DNA-templated transcription (339); RNA processing (528); mRNA export from nucleus (31); protein maturation (305); mitochondrial gene expression (66); protein biosynthetic process (278)
